Transcription factor: CDX1 (caudal type homeobox 1)
Species: Homo sapiens
Database: ChEA3, GTEx co-expression library
Content: the 300 genes whose expression follows the factor's most closely across GTEx samples

Co-expressed genes (300):
CDX2, LGALS4, CDH17, PPP1R14D, GPA33, PRR15, LRRC19, PHGR1, ISX, URAD, HOXB9, RXFP4, EPCAM, COXFA4L3, KRT20, ATOH1, TSPAN8, GUCY2C, ANKRD40CL, LINC02441, MISP, ZG16, HHLA2, HEPACAM2, CLRN3,
CLDN3, EPS8L3, NOX1, IHH, VIL1, NHERF4, NXPE4, PLS1, UGT1A10, CHST5, DQX1, CA7, PYY, ETHE1, BEST4, CDKN2B-AS1, PIGR, ENTPD8, ST6GALNAC1, UGT2B17, LINC02313, TUBAL3, SATB2-AS1, CLCA1, MUC2,
TSPAN1, NXPE1, AOC1, BCL2L15, MUC13, SATB2, BAIAP2L2, SLC26A2, SELENBP1, HTR3E, HSD11B2, FABP1, MTMR11, B4GALNT2, SLC26A3, FXYD3, MYO7B, CLDN7, NXPE2, MARVELD3, AGR3, KRT8, SACK1E, SLC44A4, TMEM54,
USH1C, ANKS4B, UGT2A3, SMIM31, GPR35, OTOP2, SLC67A1-AS, GAL3ST2, CEACAM7, MUC12, CASP6, ST14, PAX4, SLC51B, RETNLB, CALML4, EPHB2, LRRC31, GCNT3, ADTRP, EFNA2, B3GALT5, CAPN5, CES3, BEST2,
MOGAT3, CDC42EP5, BTNL3, TJP3, ATP10B, PLA2G10, TDP2, LINC01843, LINC02023, AMN, TRPM4, TPSG1, ACSL5, FOXH1, MGAT4B, MYO1A, CEACAM5, MS4A12, TMEM45B, DSG2, PIGZ, MIER3, LRRC75A, SLC35A3, GUCA2A,
LINC02000, ERN2, CES2, TRABD2A, TINAG, CDHR5, LGALS3, LINC01637, PRELID2, TNFRSF11A, TMEM253, TRIM31, CASP7, HNF4A, SMIM22, TMIGD1, LEFTY1, CEACAM1, TBX10, SEMA4G, LINC01842, B3GNT6, SLC39A4, SH2D7, R3HDML,
PDE9A, GUCA2B, TMEM236, TRIM15, GLOD5, AHCYL2, REP15, SULT1B1, ATP8B1, EPHA10, CNNM4, ENTPD5, PTPRH, FRYL, PRORY, PLEKHG6, MIR3131, NANS, HNF4G, HOXB5, SLC37A1, SLC9A2, TRPM6, ATP2C2, LINC01752,
CHP2, CA1, HOXB6, LINC00974, SLC67A1, CGN, SQOR, VILL, FUCA1, LLGL2, GPR15LG, BPNT1, LINC01687, TMEM171, ZZEF1, ARHGEF16, MUC4, PHLPP2, HEPH, ANKDD1B, FZD5, TST, OMP, LINC01559, VDR,
KLK15, GNA11, RBMY2EP, PRR5L, MYB, ABO, B3GNT7, PEX26, SIAE, PLEKHJ1, MUC3A, SCNN1B, ABHD3, TRPM5, CLDN4, F2RL1, GALNT12, GSKIP, DGAT1, MVP, CANT1, DGKQ, SH2D6, TMC4, MEP1A,
MOGAT2, ANO9, CD2AP, MROH3P, STYK1, KCNA6, HECTD3, B3GNT3, BTNL8, KRT12, FAM3D, FABP2, SIRT6, DNM2, NAAA, LINC01648, AKR1C3, PLCB3, PRR15L, HMGCS2, GMDS, CORO2A, C1orf210, CA2, LGALS9,
ANXA13, LINC00114, SLC25A5, LINC01224, C3orf85, KRT19, DDC, HSD17B2, HSD17B11, HOXA-AS3, GSDMB, SLC44A3, ABHD11, TMEM238L, HOXB7, SLC9A3, PRSS8, CDHR2, TRIM31-AS1, KRTCAP3, STX19, LINC02490, JCHAIN, SLC35D2, HTR4,
UGDH, C11orf86, ABHD17C, TMEM106C, KLC4, FUT3, ATP1A1, GPR39, APOBEC1, CCDC68, ATP2C2-AS1, ADAMDEC1, VSIG10, LSR, PRELID3B, SDCBP2, HDAC1, SLC35G1, STAP2, SLC26A6, SCIN, LINC00543, CLDN23, RBM47, CLCA4
